Organism: Homo sapiens
Source: Harmonizome dataset HMDB Metabolites of Enzymes
Set type: metabolite
Association: protein-metabolite associations by manual literature curation
Measurement: association by literature curation

Genes (34):
APOA1 APOA4 APOA5 APOB APOC3 APOE CD36 CEL CES1 CETP CPT1A CPT1B CPT2 DGAT1 DGAT2 LIPA LIPC LIPE LIPF LIPG LPL MGLL MOGAT1 MOGAT2 MOGAT3
MTTP P4HB PLB1 PNLIP PNLIPRP1 PNLIPRP2 PNPLA3 PNPLA4 SLC27A1

Set: TG(18:0/20:2n6/24:0)
Link: http://www.hmdb.ca/metabolites/HMDB45130
